# PRKD3

Organism: Homo sapiens
Source: miEAA, miRTarBase mature

microRNAs (34):
hsa-miR-4311, hsa-miR-518a-5p, hsa-miR-4747-5p, hsa-miR-142-5p, hsa-miR-20a-5p, hsa-miR-192-5p, hsa-miR-5584-5p, hsa-miR-5590-3p, hsa-miR-4686, hsa-miR-6826-5p, hsa-miR-190a-3p, hsa-miR-4773, hsa-miR-539-5p, hsa-miR-9-5p, hsa-miR-4803, hsa-miR-4772-3p, hsa-miR-5680, hsa-miR-410-3p, hsa-miR-6083, hsa-miR-1277-5p, hsa-miR-2276-3p, hsa-miR-5196-5p, hsa-miR-583, hsa-miR-6069, hsa-miR-7844-5p,
hsa-miR-5687, hsa-miR-527, hsa-miR-148b-3p, hsa-miR-3133, hsa-miR-1276, hsa-miR-215-5p, hsa-miR-4511, hsa-miR-340-5p, hsa-miR-5011-5p
